Organism: Homo sapiens
Source: Gene Ontology annotations
Aspect: molecular function
Evidence codes: IDA direct assay

Genes annotated directly (1):
- ADCY10 (adenylate cyclase 10): enables, IDA PMID:24567411

GO term: bicarbonate binding
Binding to bicarbonate ions (CHO3-).
Identifier: GO:0071890
Synonyms: CHO3- ion binding binding; hydrogencarbonate binding
Parent terms: is a anion binding
